Organism: Rattus norvegicus
Source: Rat Genome Database Pathway Ontology annotations
Evidence codes: ISO sequence orthology

Genes annotated directly (6):
- Ugt1a1 (UDP glucuronosyltransferase family 1 member A1): ISO PMID:18674515
- Abcb1a (ATP binding cassette subfamily B member 1A): ISO PMID:10725273
- Cyp2c79 (cytochrome P450, family 2, subfamily c, polypeptide 79): ISO PMID:23118328
- Ugt2b7 (UDP glucuronosyltransferase family 2 member B7): ISO PMID:18674515
- Ugt1a2 (UDP glucuronosyltransferase 1 family, polypeptide A2): ISO PMID:18674515
- Cyp3a2 (cytochrome P450, family 3, subfamily a, polypeptide 2): ISO PMID:21666702

Pathway: losartan pharmacokinetics pathway
The pathway of processing - absorption, distribution, metabolism or elimination - of losartan. The drug is an angiotensin II receptor type 1 antagonist used in the treatment of hypertension and heart failure. Genetic variations can result in changes in the availability of the drug.
Identifier: PW:0001463
Parent terms: is a losartan drug pathway
